dyslexia
Mus musculus, Rat Genome Database disease ontology annotations

A reading disorder resulting from a developmental reading disability involving the inability to process graphic symbols resulting in impairment of reading ability.

Identifier: DOID:4428
Synonyms: Developmental Dyslexia; developmental dyslexias; developmental reading disabilities; Developmental Reading Disability; Developmental Reading Disorder; developmental reading disorders
Parent terms: is a reading disorder; is a language disorder
Child terms with annotated genes: Stormorken syndrome (2); alexia (1)
Evidence codes: IMP mutant phenotype; ISO sequence orthology

Genes annotated directly (19):
- Prickle2 (prickle planar cell polarity protein 2): ISO from ClinVar PMID:25741868
- Nexmif (neurite extension and migration factor): ISO from ClinVar PMID:25741868
- Nr2f1 (nuclear receptor subfamily 2, group F, member 1): ISO from ClinVar PMID:28492532
- Drd4 (dopamine receptor D4): ISO PMID:14755455
- Slc6a3 (solute carrier family 6 (neurotransmitter transporter, dopamine), member 3): ISO from CTD PMID:35940320
- Chrna4 (cholinergic receptor, nicotinic, alpha polypeptide 4): ISO from ClinVar PMID:25741868
- Dnah11 (dynein, axonemal, heavy chain 11): ISO from ClinVar PMID:25741868
- Kcnb1 (potassium voltage gated channel, Shab-related subfamily, member 1): ISO from ClinVar PMID:25741868
- Ncan (neurocan): ISO from ClinVar PMID:28839234
- Dnaaf4 (dynein axonemal assembly factor 4): ISO from CTD | susceptibility, ISO from OMIM
- Stx1b (syntaxin 1B): ISO from ClinVar PMID:18691641
- Kcnh1 (potassium voltage-gated channel, subfamily H (eag-related), member 1): ISO from ClinVar PMID:25741868
- Trmu (tRNA 5-methylaminomethyl-2-thiouridylate methyltransferase): ISO from ClinVar PMID:19732863
- Nsd1 (nuclear receptor-binding SET-domain protein 1): ISO from ClinVar PMID:15452385
- Pcdh19 (protocadherin 19): ISO from ClinVar PMID:25741868
- Dcdc2a (doublecortin domain containing 2a): IMP PMID:25130614 | susceptibility, ISO PMID:19238550; ISO PMID:20068590; ISO PMID:22750057; 1 more
- Frmd5 (FERM domain containing 5): ISO from ClinVar PMID:25741868
- Foxp2 (forkhead box P2): ISO PMID:21897444
- Kcna1 (potassium voltage-gated channel, shaker-related subfamily, member 1): ISO from ClinVar PMID:25741868

Genes annotated directly: ISO from ClinVar (5):
Brwd3, Ankrd11, Dscam, Phip, Trrap

Shown not to apply (1):
- Foxp2 : no association, ISO PMID:21897444

Further genes annotated to more specific terms (2):
- Orai1 (ORAI calcium release-activated calcium modulator 1)
- Stim1 (stromal interaction molecule 1)
